Organism: Homo sapiens
Source: Gene Ontology annotations
Aspect: biological process
Evidence codes: IBA biological aspect of ancestor; IEA electronic annotation; IGI genetic interaction; IMP mutant phenotype; ISS sequence or structural similarity

Genes annotated directly (7):
- ZNHIT1 (zinc finger HIT-type containing 1): involved in, IEA
- SEPTIN4 (septin 4): involved in, ISS
- BAP1 (BRCA1 associated deubiquitinase 1): involved in, IEA
- OCIAD1 (OCIA domain containing 1): involved in, ISS
- CCN3 (cellular communication network factor 3): involved in, IMP PMID:17463287
- OCIAD2 (OCIA domain containing 2): involved in, ISS
- UBAP2L (ubiquitin associated protein 2 like): acts upstream of or within, IGI with UniProtKB:P35226 PMID:25185265 | involved in, IBA

GO term: hematopoietic stem cell homeostasis
Any biological process involved in the maintenance of the steady-state number of hematopoietic stem cells within a population of cells.
Identifier: GO:0061484
Parent terms: is a homeostasis of number of cells
